Disease: holoprosencephaly 12
Species: Danio rerio
Database: Alliance of Genome Resources disease annotations
Description: A holoprosencephaly that is characterized by abnormal separation of the embryonic forebrain resulting in dysmorphic facial features and often, but not always, impaired neurologic development and that has material basis in heterozygous mutation in the CNOT1 gene on chromosome 16q21.
Identifier: DOID:0081398
Synonyms: holoprosencephaly 12, with or without pancreatic agenesis; HPE12
Parent terms: is a autosomal dominant disease; is a holoprosencephaly
Evidence codes: IEA electronic annotation

Associated genes (1):
- cnot1 (CCR4-NOT transcription complex, subunit 1): implicated via orthology, IEA based on CNOT1 (Hsa)
